# Limb hypertonia

Organism: Homo sapiens
Source: Human Phenotype Ontology gene annotations

Genes with this phenotype in their diseases (143):
- AARS1 (alanyl-tRNA synthetase 1): Non-specific early-onset epileptic encephalopathy (ORPHA:442835, very rare)
- ACTL6B (actin like 6B): Non-specific early-onset epileptic encephalopathy (ORPHA:442835, very rare)
- ADCY5 (adenylate cyclase 5): dyskinesia with orofacial involvement, autosomal dominant (OMIM:606703, 2/2); Familial dyskinesia and facial myokymia (ORPHA:324588, frequent)
- ADGRG1 (adhesion G protein-coupled receptor G1): Bilateral perisylvian polymicrogyria (ORPHA:98889, occasional)
- AFG2A (AAA ATPase AFG2A): Microcephaly-intellectual disability-sensorineural hearing loss-epilepsy-abnormal muscle tone syndrome (ORPHA:457351, occasional)
- ALG11 (ALG11 alpha-1,2-mannosyltransferase): ALG11-CDG (ORPHA:280071, occasional)
- AP3B2 (adaptor related protein complex 3 subunit beta 2): developmental and epileptic encephalopathy, 48 (OMIM:617276, 4/12); Non-specific early-onset epileptic encephalopathy (ORPHA:442835, very rare)
- AP4M1 (adaptor related protein complex 4 subunit mu 1): hereditary spastic paraplegia 50 (OMIM:612936, 4/4)
- ARSI (arylsulfatase family member I): Autosomal recessive spastic paraplegia type 66 (ORPHA:401815, frequent)
- ARV1 (ARV1 fatty acid homeostasis modulator): developmental and epileptic encephalopathy, 38 (OMIM:617020, 1/1)
- ASNS (asparagine synthetase (glutamine-hydrolyzing)): congenital microcephaly - severe encephalopathy - progressive cerebral atrophy syndrome (OMIM:615574, 9/9)
- ASXL2 (ASXL transcriptional regulator 2): Shashi-Pena syndrome (OMIM:617190, 1/6)
- ATP1A2 (ATPase Na+/K+ transporting subunit alpha 2): Non-specific early-onset epileptic encephalopathy (ORPHA:442835, very rare)
- ATP1A3 (ATPase Na+/K+ transporting subunit alpha 3): Non-specific early-onset epileptic encephalopathy (ORPHA:442835, very rare)
- ATP6V1A (ATPase H+ transporting V1 subunit A): Non-specific early-onset epileptic encephalopathy (ORPHA:442835, very rare)
- BRAT1 (BRCA1 associated ATM activator 1): neurodevelopmental disorder with cerebellar atrophy and with or without seizures (OMIM:618056, 1/1); neonatal-onset encephalopathy with rigidity and seizures (OMIM:614498, 1/2)
- BRF1 (BRF1 general transcription factor IIIB subunit): Cerebellar-facial-dental syndrome (ORPHA:444072, occasional)
- CACNA1A (calcium voltage-gated channel subunit alpha1 A): Non-specific early-onset epileptic encephalopathy (ORPHA:442835, very rare)
- CACNA1B (calcium voltage-gated channel subunit alpha1 B): Non-specific early-onset epileptic encephalopathy (ORPHA:442835, very rare)
- CACNA1G (calcium voltage-gated channel subunit alpha1 G): spinocerebellar ataxia 42, early-onset, severe, with neurodevelopmental deficits (OMIM:618087, 2/4)
- CACNA2D1 (calcium voltage-gated channel auxiliary subunit alpha2delta 1): Non-specific early-onset epileptic encephalopathy (ORPHA:442835, very rare)
- CAMSAP1 (calmodulin regulated spectrin associated protein 1): cortical dysplasia, complex, with other brain malformations 12 (OMIM:620316, 5/6)
- CDC42BPB (CDC42 binding protein kinase beta): Chilton-Okur-Chung neurodevelopmental syndrome (OMIM:619841, 1/14)
- CDK19 (cyclin dependent kinase 19): Non-specific early-onset epileptic encephalopathy (ORPHA:442835, very rare)
- CELF2 (CUGBP Elav-like family member 2): Non-specific early-onset epileptic encephalopathy (ORPHA:442835, very rare)
- CHASERR (CHD2 adjacent suppressive regulatory RNA): neurodevelopmental disorder with dysmorphic facies, absent speech and ambulation, and brain abnormalities (OMIM:621012, 1/1)
- CLP1 (cleavage factor polyribonucleotide kinase subunit 1): pontocerebellar hypoplasia type 10 (OMIM:615803, 4/4)
- CLTC (clathrin heavy chain): Non-specific early-onset epileptic encephalopathy (ORPHA:442835, very rare)
- CNKSR2 (connector enhancer of kinase suppressor of Ras 2): Non-specific early-onset epileptic encephalopathy (ORPHA:442835, very rare)
- COG4 (component of oligomeric golgi complex 4): COG4-CDG (ORPHA:263501, frequent); COG4-congenital disorder of glycosylation (OMIM:613489, 1/1)
- CYFIP2 (cytoplasmic FMR1 interacting protein 2): Non-specific early-onset epileptic encephalopathy (ORPHA:442835, very rare)
- DALRD3 (DALR anticodon binding domain containing 3): Non-specific early-onset epileptic encephalopathy (ORPHA:442835, very rare)
- DDC (dopa decarboxylase): Aromatic L-amino acid decarboxylase deficiency (ORPHA:35708, occasional); aromatic L-amino acid decarboxylase deficiency (OMIM:608643, 11/11)
- DEPDC5 (DEP domain containing 5, GATOR1 subcomplex subunit): Non-specific early-onset epileptic encephalopathy (ORPHA:442835, very rare)
- DHDDS (dehydrodolichyl diphosphate synthase subunit): Non-specific early-onset epileptic encephalopathy (ORPHA:442835, very rare); (OMIM:621567, 1/1)
- DHPS (deoxyhypusine synthase): neurodevelopmental disorder with seizures and speech and walking impairment (OMIM:618480, 2/5)
- DNAJC12 (DnaJ heat shock protein family (Hsp40) member C12): hyperphenylalaninemia due to DNAJC12 deficiency (OMIM:617384, 1/6)
- DNAJC6 (DnaJ heat shock protein family (Hsp40) member C6): juvenile onset Parkinson disease 19A (OMIM:615528, 2/2)
- DNM1 (dynamin 1): Non-specific early-onset epileptic encephalopathy (ORPHA:442835, very rare)
- DOCK6 (dedicator of cytokinesis 6): Adams-Oliver syndrome 2 (OMIM:614219, 1/2)
- DPH5 (diphthamide biosynthesis 5): neurodevelopmental disorder with short stature, prominent forehead, and feeding difficulties (OMIM:620070, 1/5)
- DYRK1A (dual specificity tyrosine phosphorylation regulated kinase 1A): DYRK1A-related intellectual disability syndrome (OMIM:614104, 1/1)
- EBP (EBP cholestenol delta-isomerase): MEND syndrome (ORPHA:401973, frequent)
- EEF1A2 (eukaryotic translation elongation factor 1 alpha 2): Non-specific early-onset epileptic encephalopathy (ORPHA:442835, very rare)
- ELOVL4 (ELOVL fatty acid elongase 4): ichthyosis, spastic quadriplegia, and impaired intellectual development (OMIM:614457, 2/2)
- EMC1 (ER membrane protein complex subunit 1): cerebellar atrophy, visual impairment, and psychomotor retardation; (OMIM:616875, 4/7); Global developmental delay-visual anomalies-progressive cerebellar atrophy-truncal hypotonia syndrome (ORPHA:480898, frequent)
- EPG5 (ectopic P-granules 5 autophagy tethering factor): neurodevelopmental disorder with parkinsonism or other movement abnormalities (OMIM:621506, 1/1)
- ERCC1 (ERCC excision repair 1, endonuclease non-catalytic subunit): Cockayne syndrome type 2 (ORPHA:90322, occasional)
- ERCC6 (ERCC excision repair 6, chromatin remodeling factor): Cockayne syndrome type 2 (ORPHA:90322, occasional)
- ERCC8 (ERCC excision repair 8, CSA ubiquitin ligase complex subunit): Cockayne syndrome type 2 (ORPHA:90322, occasional)
- ESAM (endothelial cell adhesion molecule): neurodevelopmental disorder with intracranial hemorrhage, seizures, and spasticity (OMIM:620371, 1/1)
- FBXO28 (F-box protein 28): Non-specific early-onset epileptic encephalopathy (ORPHA:442835, very rare)
- FGF12 (fibroblast growth factor 12): Non-specific early-onset epileptic encephalopathy (ORPHA:442835, very rare)
- FGF13 (fibroblast growth factor 13): developmental and epileptic encephalopathy, 90 (OMIM:301058, 3/7)
- FOXG1 (forkhead box G1): Non-specific early-onset epileptic encephalopathy (ORPHA:442835, very rare)
- FRMD4A (FERM domain containing 4A): Severe intellectual disability-corpus callosum agenesis-facial dysmorphism-cerebellar ataxia syndrome (ORPHA:466688, frequent)
- FZR1 (fizzy and cell division cycle 20 related 1): Non-specific early-onset epileptic encephalopathy (ORPHA:442835, very rare)
- GABBR2 (gamma-aminobutyric acid type B receptor subunit 2): Non-specific early-onset epileptic encephalopathy (ORPHA:442835, very rare)
- GABRA2 (gamma-aminobutyric acid type A receptor subunit alpha2): Non-specific early-onset epileptic encephalopathy (ORPHA:442835, very rare)
- GABRA5 (gamma-aminobutyric acid type A receptor subunit alpha5): Non-specific early-onset epileptic encephalopathy (ORPHA:442835, very rare)
- GABRB2 (gamma-aminobutyric acid type A receptor subunit beta2): Non-specific early-onset epileptic encephalopathy (ORPHA:442835, very rare)
- GABRG2 (gamma-aminobutyric acid type A receptor subunit gamma2): Non-specific early-onset epileptic encephalopathy (ORPHA:442835, very rare)
- GCH1 (GTP cyclohydrolase 1): GTP cyclohydrolase I deficiency with hyperphenylalaninemia (OMIM:233910)
- GFM2 (GTP dependent ribosome recycling factor mitochondrial GFM2): Combined oxidative phosphorylation defect type 39 (ORPHA:565624, occasional)
- GNB1 (G protein subunit beta 1): Global developmental delay-neuro-ophthalmological abnormalities-seizures-intellectual disability syndrome (ORPHA:488613, occasional); intellectual developmental disorder, autosomal dominant 42 (OMIM:616973, 4/13)
- GPHN (gephyrin): sulfite oxidase deficiency due to molybdenum cofactor deficiency type C (OMIM:615501, 1/1)
- GRIK2 (glutamate ionotropic receptor kainate type subunit 2): neurodevelopmental disorder with impaired language and ataxia and with or without seizures (OMIM:619580, 2/11)
- GRIN2D (glutamate ionotropic receptor NMDA type subunit 2D): developmental and epileptic encephalopathy, 46 (OMIM:617162, 2/2); Non-specific early-onset epileptic encephalopathy (ORPHA:442835, very rare)
- GRM7 (glutamate metabotropic receptor 7): neurodevelopmental disorder with seizures, hypotonia, and brain imaging abnormalities (OMIM:618922, 7/8)
- GTF3C3 (general transcription factor IIIC subunit 3): neurodevelopmental disorder with dysmorphic facies, brain anomalies, and seizures (OMIM:621201, 1/1)
- GTPBP2 (GTP binding protein 2): Jaberi-Elahi syndrome (OMIM:617988, 2/3)
- H4C5 (H4 clustered histone 5): Tessadori-Van Haaften neurodevelopmental syndrome 3 (OMIM:619950, 1/17)
- HCN1 (hyperpolarization activated cyclic nucleotide gated potassium channel 1): Non-specific early-onset epileptic encephalopathy (ORPHA:442835, very rare)
- HK1 (hexokinase 1): neurodevelopmental disorder with visual defects and brain anomalies (OMIM:618547, 2/7)
- IFIH1 (interferon induced with helicase C domain 1): Aicardi-Goutieres syndrome 7 (OMIM:615846, 1/5)
- JKAMP (JNK1/MAPK8 associated membrane protein): neurodevelopmental disorder with seizures and impaired intellectual and language development (OMIM:621533, 1/1)
- KATNB1 (katanin regulatory subunit B1): lissencephaly 6 with microcephaly (OMIM:616212, 1/4)
- KCNA2 (potassium voltage-gated channel subfamily A member 2): Non-specific early-onset epileptic encephalopathy (ORPHA:442835, very rare)
- KCNB1 (potassium voltage-gated channel subfamily B member 1): Non-specific early-onset epileptic encephalopathy (ORPHA:442835, very rare)
- KCNC2 (potassium voltage-gated channel subfamily C member 2): Non-specific early-onset epileptic encephalopathy (ORPHA:442835, very rare)
- KCNH5 (potassium voltage-gated channel subfamily H member 5): Non-specific early-onset epileptic encephalopathy (ORPHA:442835, very rare)
- KIDINS220 (kinase D interacting substrate 220): spastic paraplegia, intellectual disability, nystagmus, and obesity (OMIM:617296, 2/3)
- KIFBP (kinesin family binding protein): Goldberg-Shprintzen syndrome (OMIM:609460, 2/5)
- LGI1 (leucine rich glioma inactivated 1): developmental and epileptic encephalopathy 121 (OMIM:621475, 1/1)
- MDGA2 (MAM domain containing glycosylphosphatidylinositol anchor 2): Non-specific early-onset epileptic encephalopathy (ORPHA:442835, very rare)
- MED11 (mediator complex subunit 11): neurodegeneration with developmental delay, early respiratory failure, myoclonic seizures, and brain abnormalities (OMIM:620327, 4/7)
- MINPP1 (multiple inositol-polyphosphate phosphatase 1): pontocerebellar hypoplasia, type 16 (OMIM:619527, 8/8)
- NCAPD3 (non-SMC condensin II complex subunit D3): microcephaly 22, primary, autosomal recessive (OMIM:617984, 1/2)
- NDUFA9 (NADH:ubiquinone oxidoreductase subunit A9): mitochondrial complex I deficiency, nuclear type 26 (OMIM:618247)
- NDUFC2 (NADH:ubiquinone oxidoreductase subunit C2): mitochondrial complex I deficiency, nuclear type 36 (OMIM:619170, 1/3)
- NECAP1 (NECAP endocytosis associated 1): Non-specific early-onset epileptic encephalopathy (ORPHA:442835, very rare); developmental and epileptic encephalopathy, 21 (OMIM:615833, 4/4)
- NOTCH3 (notch receptor 3): autosomal recessive cerebral arteriopathy with subcortical infarcts and leukoencephalopathy 1 (OMIM:621295, 1/1)
- NTRK2 (neurotrophic receptor tyrosine kinase 2): Non-specific early-onset epileptic encephalopathy (ORPHA:442835, very rare)
- NUS1 (NUS1 dehydrodolichyl diphosphate synthase subunit): Non-specific early-onset epileptic encephalopathy (ORPHA:442835, very rare)
- OSTM1 (osteoclastogenesis associated transmembrane protein 1): autosomal recessive osteopetrosis 5 (OMIM:259720, 1/3)
- PACS2 (phosphofurin acidic cluster sorting protein 2): Non-specific early-onset epileptic encephalopathy (ORPHA:442835, very rare)
- PARS2 (prolyl-tRNA synthetase 2, mitochondrial): Non-specific early-onset epileptic encephalopathy (ORPHA:442835, very rare)
- PCCA (propionyl-CoA carboxylase subunit alpha): propionic acidemia (OMIM:606054)
- PCCB (propionyl-CoA carboxylase subunit beta): propionic acidemia (OMIM:606054)
- PGBD5 (piggyBac transposable element derived 5): neurodevelopmental disorder with seizures, hypotonia, and variable spasticity (OMIM:621482, 8/10)
- PI4K2A (phosphatidylinositol 4-kinase type 2 alpha): neurodevelopmental disorder with hyperkinetic movements, seizures, and structural brain abnormalities (OMIM:620732, 2/2)
- PI4KA (phosphatidylinositol 4-kinase alpha): Bilateral perisylvian polymicrogyria (ORPHA:98889, occasional)
- PIGP (phosphatidylinositol glycan anchor biosynthesis class P): developmental and epileptic encephalopathy, 55 (OMIM:617599)
- PLAA (phospholipase A2 activating protein): PLAA-associated neurodevelopmental disorder (ORPHA:521426, frequent)
- POLR3A (RNA polymerase III subunit A): Wiedemann-Rautenstrauch syndrome (ORPHA:3455, frequent)
- PPP3CA (protein phosphatase 3 catalytic subunit alpha): Non-specific early-onset epileptic encephalopathy (ORPHA:442835, very rare)
- PRDM13 (PR/SET domain 13): pontocerebellar hypoplasia, IIA 17 (OMIM:619909, 6/6)
- PRPS1 (phosphoribosyl pyrophosphate synthetase 1): X-linked intellectual disability-limb spasticity-retinal dystrophy-arginine vasopressin deficiency (ORPHA:423479, frequent)
- PTS (6-pyruvoyltetrahydropterin synthase): BH4-deficient hyperphenylalaninemia A (OMIM:261640, 1/2)
- PYCR2 (pyrroline-5-carboxylate reductase 2): PYCR2-related microcephaly-progressive leukoencephalopathy (ORPHA:481152, occasional)
- RHOBTB2 (Rho related BTB domain containing 2): developmental and epileptic encephalopathy, 64 (OMIM:618004, 4/10)
- RNU5B-1 (RNA, U5B small nuclear 1): neurodevelopmental disorder with seizures and joint laxity (OMIM:621302, 1/1)
- SCN1A (sodium voltage-gated channel alpha subunit 1): Non-specific early-onset epileptic encephalopathy (ORPHA:442835, very rare)
- SCN3A (sodium voltage-gated channel alpha subunit 3): Non-specific early-onset epileptic encephalopathy (ORPHA:442835, very rare)
- SCN8A (sodium voltage-gated channel alpha subunit 8): Non-specific early-onset epileptic encephalopathy (ORPHA:442835, very rare)
- SCO2 (synthesis of cytochrome C oxidase 2): cardioencephalomyopathy, fatal infantile, due to cytochrome c oxidase deficiency 1 (OMIM:604377, 1/1)
- SLC13A5 (solute carrier family 13 member 5): Non-specific early-onset epileptic encephalopathy (ORPHA:442835, very rare); developmental and epileptic encephalopathy, 25 (OMIM:615905, 5/7)
- SLC16A2 (solute carrier family 16 member 2): Allan-Herndon-Dudley syndrome (ORPHA:59, occasional)
- SLC1A2 (solute carrier family 1 member 2): Non-specific early-onset epileptic encephalopathy (ORPHA:442835, very rare)
- SLC25A19 (solute carrier family 25 member 19): Amish lethal microcephaly (ORPHA:99742, frequent); Amish lethal microcephaly (OMIM:607196, 1/1)
- SLC30A9 (solute carrier family 30 member 9): psychomotor regression-oculomotor apraxia-movement disorder-nephropathy syndrome (OMIM:617595, 6/7)
- SLC31A1 (solute carrier family 31 member 1): neurodegeneration and seizures due to copper transport defect (OMIM:620306, 2/2)
- SLC38A3 (solute carrier family 38 member 3): Non-specific early-onset epileptic encephalopathy (ORPHA:442835, very rare)
- SLC6A3 (solute carrier family 6 member 3): Infantile dystonia-parkinsonism (ORPHA:238455, frequent)
- SMG9 (SMG9 nonsense mediated mRNA decay factor): heart and brain malformation syndrome (OMIM:616920, 1/3)
- SPR (sepiapterin reductase): Dopa-responsive dystonia due to sepiapterin reductase deficiency (ORPHA:70594, frequent)
- SRPX2 (sushi repeat containing protein X-linked 2): Bilateral perisylvian polymicrogyria (ORPHA:98889, occasional)
- SYNGAP1 (synaptic Ras GTPase activating protein 1): Non-specific early-onset epileptic encephalopathy (ORPHA:442835, very rare)
- SYNJ1 (synaptojanin 1): Non-specific early-onset epileptic encephalopathy (ORPHA:442835, very rare)
- SZT2 (SZT2 subunit of KICSTOR complex): Non-specific early-onset epileptic encephalopathy (ORPHA:442835, very rare)
- TARS2 (threonyl-tRNA synthetase 2, mitochondrial): combined oxidative phosphorylation defect type 21 (OMIM:615918, 1/1)
- TM2D3 (TM2 domain containing 3): neurocardiorenal malformation syndrome (OMIM:621379, 2/2)
- TRAK1 (trafficking kinesin protein 1): Non-specific early-onset epileptic encephalopathy (ORPHA:442835, very rare)
- TSEN2 (tRNA splicing endonuclease subunit 2): pontocerebellar hypoplasia type 2B (OMIM:612389, 1/1)
- UBA5 (ubiquitin like modifier activating enzyme 5): Non-specific early-onset epileptic encephalopathy (ORPHA:442835, very rare)
- UBTF (upstream binding transcription factor): Childhood-onset motor and cognitive regression syndrome with extrapyramidal movement disorder (ORPHA:500180, occasional)
- UFC1 (ubiquitin-fold modifier conjugating enzyme 1): neurodevelopmental disorder with spasticity and poor growth (OMIM:618076, 8/8)
- UFSP2 (UFM1 specific peptidase 2): developmental and epileptic encephalopathy 106 (OMIM:620028, 1/8); Non-specific early-onset epileptic encephalopathy (ORPHA:442835, very rare)
- UNC13A (unc-13 homolog A): neurodevelopmental disorder with speech delay, movement abnormalities, and seizures (OMIM:621456, 1/1)
- USP8 (ubiquitin specific peptidase 8): Autosomal recessive spastic paraplegia type 59 (ORPHA:401795, frequent)
- WARS2 (tryptophanyl tRNA synthetase 2, mitochondrial): Infantile dystonia-parkinsonism (ORPHA:238455, frequent); neurodevelopmental disorder, mitochondrial, with abnormal movements and lactic acidosis, with or without seizures (OMIM:617710); WARS2-related combined oxidative phosphorylation defect (ORPHA:572798, frequent)
- WDR48 (WD repeat domain 48): Autosomal recessive spastic paraplegia type 60 (ORPHA:401800, frequent)
- YWHAG (tyrosine 3-monooxygenase/tryptophan 5-monooxygenase activation protein gamma): Non-specific early-onset epileptic encephalopathy (ORPHA:442835, very rare)

Further genes annotated to more specific terms (41):
AFG3L2, ALDH18A1, ASXL1, ATL1, ATRX, CLDN11, FA2H, GDAP2, INPP4A, KAT6A, KDM1A, KDM2B, KDM5C, KIF5A, LBR, MAL, MTPAP, MTRR, PDHA1, PIGA, PNPT1, RARS1, RBSN, RNU7-1, RTN2,
SDHA, SDHAF1, SDHB, SDHD, SEPSECS, SLC33A1, SLC35C1, SLC39A14, SPG7, SPTAN1, TMEM63B, TSEN15, TSEN34, TSEN54, TUBA4A, VPS37A

Identifier: HP:0002509
Synonyms: Appendicular hypertonia; Increased muscle tone of arm or leg
Parent terms: is a Hypertonia; is a Abnormal appendicular muscle morphology
Child terms with annotated genes: Lower limb hypertonia (46); Upper limb hypertonia (13)
